stria vascularis degeneration
Mus musculus (genes given as human orthologs), Harmonizome dataset MPO Gene-Phenotype Associations

degeneration or loss of the stratified, secretory epithelium which lines the upper part of the cochlear spiral ligament and maintains potassium ion homeostasis in the endolymph (Mammalian Phenotype Ontology, MP_0004363)

Link: http://www.informatics.jax.org/searches/Phat.cgi?id=MP:0004363
Set type: phenotype
Association: gene-phenotype associations from phenotyping studies of knockout mice
Measurement: association by various assays depending on phenotype

Genes (12):
CDH23 FZD4 GRXCR1 LAMA2 MPV17 MYO6 MYO7A NDP POLG POU4F3 SCARB2 SLC26A4
